Organism: Homo sapiens
Source: Harmonizome dataset HMDB Metabolites of Enzymes
Set type: metabolite
Association: protein-metabolite associations by manual literature curation
Measurement: association by literature curation

Genes (29):
- EPRS1 (glutamyl-prolyl-tRNA synthetase 1)
- PYCR2 (pyrroline-5-carboxylate reductase 2)
- SLC6A7 (solute carrier family 6 member 7)
- EGLN3 (egl-9 family hypoxia inducible factor 3)
- PPIA (peptidylprolyl isomerase A)
- PYCR3 (pyrroline-5-carboxylate reductase 3)
- PLPBP (pyridoxal phosphate binding protein)
- P4HTM (prolyl 4-hydroxylase, transmembrane)
- PYCR1 (pyrroline-5-carboxylate reductase 1)
- P3H2 (prolyl 3-hydroxylase 2)
- PPIH (peptidylprolyl isomerase H)
- SLC16A10 (solute carrier family 16 member 10)
- PPIF (peptidylprolyl isomerase F)
- P4HA2 (prolyl 4-hydroxylase subunit alpha 2)
- P3H3 (prolyl 3-hydroxylase 3)
- LAP3 (leucine aminopeptidase 3)
- PPIB (peptidylprolyl isomerase B)
- SLC6A14 (solute carrier family 6 member 14)
- P4HA3 (prolyl 4-hydroxylase subunit alpha 3)
- P3H1 (prolyl 3-hydroxylase 1)
- PARS2 (prolyl-tRNA synthetase 2, mitochondrial)
- TRPM1 (transient receptor potential cation channel subfamily M member 1)
- PPIG (peptidylprolyl isomerase G)
- PRODH (proline dehydrogenase 1)
- P4HA1 (prolyl 4-hydroxylase subunit alpha 1)
- EGLN1 (egl-9 family hypoxia inducible factor 1)
- EGLN2 (egl-9 family hypoxia inducible factor 2)
- L3HYPDH (trans-L-3-hydroxyproline dehydratase)
- PRODH2 (proline dehydrogenase 2)

Gene list: L-Proline
Pyrrolidine in which the pro-S hydrogen at position 2 is substituted by a carboxylic acid group. L-Proline is the only one of the twenty DNA-encoded amino acids which has a secondary amino group alpha to the carboxyl group. It is an essential component of collagen and is important for proper functioning of joints and tendons. It also helps maintain and strengthen heart muscles. (Chemical Entities of Biological Interest Ontology, CHEBI_17203)
Link: http://www.hmdb.ca/metabolites/HMDB00162
